Gene list: spliceosomal complex assembly (GO:0000245)
Species: Drosophila melanogaster
Database: FlyEnrichr library GO Biological Process 2018
Set type: genes annotated to a Gene Ontology biological process

Genes (14):
bru1 bru2 bru3 CG3198 CG7564 CG8565 crn hfp Sf3a2 Sf3b1 SRPK Srpk79D tra tra2
